# regulation of immune response

Organism: Caenorhabditis elegans
Source: Gene Ontology annotations
Aspect: biological process
Evidence codes: IBA biological aspect of ancestor

Any process that modulates the frequency, rate or extent of the immune response, the immunological reaction of an organism to an immunogenic stimulus.

Genes annotated directly (1):
- otub-4 (ubiquitinyl hydrolase 1): involved in, IBA

Further genes annotated to more specific terms (22):
- tomm-70 (Mitochondrial import receptor subunit tomm-70)
- nol-6 (Nucleolar protein 6)
- snf-12 (Sodium-dependent transporter snf-12)
- hda-1 (Histone deacetylase 1)
- nhr-14 (Nuclear hormone receptor family member nhr-14)
- octr-1 (G-protein coupled receptors family 1 profile domain-containing protein)
- plc-1 (1-phosphatidylinositol 4,5-bisphosphate phosphodiesterase epsilon-1;Phosphoinositide phospholipase C)
- daf-16 (Forkhead box protein O)
- dve-1 (Homeobox protein dve-1)
- sta-2 (Signal transducer and activator of transcription b)
- nuc-1 (Deoxyribonuclease-2)
- Y17G9B.5 (Evolutionarily conserved signaling intermediate in Toll pathway, mitochondrial)
- fat-3 (Delta(6)-fatty-acid desaturase fat-3;Fatty acid desaturase domain-containing protein)
- atf-7 (Transcription factor atf-7)
- Y77E11A.12 (GRAM domain-containing protein)
- K07B1.7 (G-patch domain-containing protein)
- dkf-1 (Serine/threonine-protein kinase dkf-1)
- tpa-1 (Protein kinase C-like 1)
- tir-1 (ADP-ribosyl cyclase/cyclic ADP-ribose hydrolase;NAD(+) hydrolase tir-1;Sterile alpha and TIR motif-containing protein 1)
- crn-7 (Cell-death-related nuclease 7)
- zip-3 (Transcription factor zip-3)
- akir-1 (Akirin)

Identifier: GO:0050776
Parent terms: is a regulation of immune system process; is a regulation of response to stimulus
Regulates: regulates immune response
Child terms with annotated genes: immune response-regulating signaling pathway (1); regulation of adaptive immune response (1); regulation of humoral immune response (5); regulation of innate immune response (14); negative regulation of immune response (6); positive regulation of immune response (10)
